Organism: Mus musculus
Source: miEAA, GO Annotations indirect mature

microRNAs (4):
- mmu-miR-181a-5p
- mmu-miR-15a-5p
- mmu-miR-340-5p
- mmu-miR-105

microRNA set: inositol phosphate-mediated signaling (GO:0048016)
